# methylmalonyl-CoA mutase activity

Organism: Gallus gallus
Source: Gene Ontology annotations
Aspect: molecular function
Evidence codes: IEA electronic annotation

Catalysis of the reaction: (R)-methylmalonyl-CoA = succinyl-CoA.

Genes annotated directly (1):
- MUT (methylmalonyl-CoA mutase): enables, IEA

Identifier: GO:0004494
Parent terms: is a intramolecular transferase activity
